Organism: Danio rerio
Source: Alliance of Genome Resources curated wild-type expression
Aspect: zebrafish anatomy

Genes expressed here (3):
- atic (5-aminoimidazole-4-carboxamide ribonucleotide formyltransferase/IMP cyclohydrolase): (Pharyngula:Prim-5, RNA in situ); (Segmentation:20-25 somites, RNA in situ); 1 more
- igfbp3 (insulin like growth factor binding protein 3): (Segmentation:14-19 somites, RNA in situ) PMID:15550380; (Segmentation:20-25 somites, RNA in situ) PMID:15550380; 1 more
- tfap2a (transcription factor AP-2 alpha): (Segmentation:20-25 somites, RNA in situ); (Pharyngula:Prim-5, RNA in situ); 1 more

Structure: neural crest telencephalon
Cranial neural crest that is part of the telencephalon.
Identifier: ZFA:0000812
Parent terms: is a cranial neural crest
